purine-containing compound metabolic process
Sus scrofa, Gene Ontology annotations

The chemical reactions and pathways involving a purine-containing compound, i.e. any compound that contains purine or a formal derivative thereof.

Identifier: GO:0072521
Synonyms: purine and derivative metabolic process; purine-containing compound metabolism
Parent terms: is a metabolic process
Child terms with annotated genes: purine nucleobase metabolic process (13); purine nucleotide metabolic process (230); acyl-CoA metabolic process (68); coenzyme A metabolic process (16); purine nucleoside bisphosphate metabolic process (8); purine nucleoside metabolic process (24); urate metabolic process (9); purine-containing compound biosynthetic process (156); purine-containing compound catabolic process (75)
Aspect: biological process
Further genes annotated only to more specific terms: 330
Evidence codes: IEA electronic annotation

Genes annotated directly (1):
- NME1 (NME/NM23 nucleoside diphosphate kinase 1): involved in, IEA
